Connective tissue growth factor (CTGF)
Therapeutic Target Database, clinical trial target

Gene: CTGF
Synonyms: Long; Insulin-like growth factor-binding protein 8; IGFBP8; IGFBP-8; IGF-binding protein 8; IBP-8; Hypertrophic chondrocyte-specific protein 24; HCS24; CCN2; CCN family member 2
Function: Promotes proliferation and differentiation of chondrocytes. Mediates heparin- and divalent cation-dependent cell adhesion in many cell types including fibroblasts, myofibroblasts, endothelial and epithelial cells. Enhances fibroblast growth factor-induced DNA synthesis. Major connective tissue mitoattractant secreted by vascular endothelial cells.

Drugs by highest clinical status
Phase 2: Ocaperidone (inhibitor)
